Gene set: Human papillomavirus 99 E7 protein (gene: E7)
Species: Homo sapiens
Database: Enrichr library Virus-Host PPI P-HIPSTer 2020
Set type: human proteins that interact, or are predicted to interact, with a virus or viral protein
Resource: http://phipster.org/

Genes (38):
ARHGEF4, ATM, B2M, BRCA1, CD8A, CDK2, DPPA5, EGFR, ELAVL1, ESR1, EZR, FN1, GRB2, GSK3B, GSTP1, HNRNPK, LILRB1, MSN, PCBP2, PFAS, RAD23B, RB1, RBL1, RBL2, SMAD3,
SQSTM1, SRC, STAT3, SUMO1, SUMO2, TARS1, TP53, TRIM28, UBC, UBD, UNG, VARS1, VCAM1
